GO term: clathrin complex
Species: Dictyostelium discoideum
Database: Gene Ontology annotations
Description: A protein complex that consists of three clathrin heavy chains and three clathrin light chains, organized into a symmetrical three-legged structure called a triskelion. In clathrin-coated vesicles clathrin is the main component of the coat and forms a polymeric mechanical scaffold on the vesicle surface.
Identifier: GO:0071439
Synonyms: clathrin triskelion
Parent terms: is a membrane protein complex; part of clathrin coat
Aspect: cellular component
Evidence codes: IBA biological aspect of ancestor; IDA direct assay; IEA electronic annotation

Genes annotated directly (2):
- chcA (clathrin heavy chain): part of, IDA PMID:9425628; IEA; IBA
- clmA (ANTH domain-containing protein): part of, IDA PMID:9425628
